Organism: Gallus gallus
Source: Gene Ontology annotations
Aspect: molecular function
Evidence codes: IBA biological aspect of ancestor; IEA electronic annotation

Genes annotated directly (1):
- DOT1L: enables, IEA; IBA

GO term: histone H3K79 methyltransferase activity
Catalysis of the reaction: S-adenosyl-L-methionine + histone H3 L-lysine (position 79) = S-adenosyl-L-homocysteine + histone H3 N6-methyl-L-lysine (position 79). This reaction is the addition of a methyl group to the lysine residue at position 79 of the histone H3 protein.
Identifier: GO:0031151
Synonyms: histone H3K79 methylase activity; histone lysine N-methyltransferase activity (H3-K79 specific); histone methylase activity (H3-K79 specific); histone methyltransferase activity (H3-K79 specific); histone-H3K79 methyltransferase activity
Parent terms: is a protein-lysine N-methyltransferase activity; is a histone H3 methyltransferase activity
Child terms with annotated genes: histone H3K79 trimethyltransferase activity (1)
